# immunoglobulin complex, circulating

Organism: Danio rerio
Source: Gene Ontology annotations
Aspect: cellular component
Evidence codes: IBA biological aspect of ancestor

An immunoglobulin complex that is secreted into extracellular space and found in mucosal areas or other tissues or circulating in the blood or lymph. In its canonical form, a circulating immunoglobulin complex is composed of two identical heavy chains and two identical light chains, held together by disulfide bonds. Some forms of are polymers of the basic structure and contain additional components such as J-chain and the secretory component.

Genes annotated directly (1):
- si:ch211-180a12.2 (si:ch211-180a12.2): part of, IBA

Identifier: GO:0042571
Synonyms: antibody
Parent terms: is a immunoglobulin complex; is a extracellular protein-containing complex
